tRNA (5-carboxymethylaminomethyluridine(34)-2'-O-ribose)-methyltransferase activity
Escherichia coli K-12, Gene Ontology annotations

Catalysis of the reaction: 5-carboxymethylaminomethyluridine34 in tRNA(Leu) + S-adenosyl-L-methionine = 5-carboxymethylaminomethyl-2'-O-methyluridine34 in tRNA(Leu) + H+ + S-adenosyl-L-homocysteine.

Identifier: GO:0141102
Synonyms: tRNA (5-carboxymethylaminomethyluridine(34)-2'-O)-methyltransferase activity; tRNA (cytidine(34)/5-carboxymethylaminomethyluridine(34)-2'-O)- methyltransferase activity
Parent terms: is a tRNA (uridine) methyltransferase activity
Aspect: molecular function
Evidence codes: IDA direct assay; IEA electronic annotation

Genes annotated directly (1):
- trmL (tRNA (cytidine/uridine-2'-O)-ribose methyltransferase): enables, IDA PMID:20855540; IEA
